Gene list: sequestration
Species: Homo sapiens
Database: Harmonizome dataset Phosphosite Textmining Biological Term Annotations
Set type: biological term
Association: protein-biological term associations by occurrence of biological term in abstracts of publications describing phosphosite on protein
Measurement: association by text-mining

Genes (89):
ABL1, ADRB2, AKAP12, AKT1, AP2M1, ATF2, ATM, ATR, AVPR2, BAD, BAX, BDKRB2, BNIP3, C5AR1, CAMK2A, CBY1, CCND1, CDC25C, CDCA7, CDK1, CDKN1B, CHEK1, CHEK2, CTNNB1, CXCR2,
DRD1, DRD3, EIF2S1, EIF4E, EIF4EBP1, FLT3, FOXO3, H2AX, H3C1, HAND1, HDAC4, HDAC5, HDAC7, HDAC9, HSF1, HSPB1, ICAM1, IGFBP1, ITGB3, KAT5, KSR1, MAPK1, MAPK3, MAPK8, MAPK9,
MAPKAPK2, MAPT, MARCKS, MDM4, MERTK, MTMR2, MTOR, NPM1, OPRD1, OPRM1, P2RY2, PARN, PDC, PDX1, PECAM1, PLIN1, PMAIP1, PRKCA, PRKCB, PTK2, PTK2B, RAG2, RBL2, RHOA, RPS6,
RPS6KB1, SLC38A3, SMAD2, SRC, SSTR2, STMN1, TARDBP, TGFBR3, TLK1, TP53, TP73, YAP1, YWHAZ, ZFP36
